Organism: Homo sapiens
Source: Enrichr library Rummagene signatures
Set type: gene sets mined from supplementary tables of open-access papers
Resource: https://rummagene.com/

Labelled down (49):
- ACTB (actin beta)
- ADGRG1 (adhesion G protein-coupled receptor G1)
- ALOX5AP (arachidonate 5-lipoxygenase activating protein)
- CAMK2N1 (calcium/calmodulin dependent protein kinase II inhibitor 1)
- CAMP (cathelicidin antimicrobial peptide)
- CCL24 (C-C motif chemokine ligand 24)
- CCL7 (C-C motif chemokine ligand 7)
- CHST8 (carbohydrate sulfotransferase 8)
- CRYBB1 (crystallin beta B1)
- CSF1R (colony stimulating factor 1 receptor)
- CTNND2 (catenin delta 2)
- CX3CR1 (C-X3-C motif chemokine receptor 1)
- DOK3 (docking protein 3)
- DUOXA1 (dual oxidase maturation factor 1)
- GDF15 (growth differentiation factor 15)
- GLUL (glutamate-ammonia ligase)
- GP9 (glycoprotein IX platelet)
- GRAP (GRB2 related adaptor protein)
- GRAPL (GRB2 related adaptor protein like)
- IRF4 (interferon regulatory factor 4)
- KLF2 (KLF transcription factor 2)
- LRBA (LPS responsive beige-like anchor protein)
- LST1 (leukocyte specific transcript 1)
- LTF (lactotransferrin)
- MRC1 (mannose receptor C-type 1)
- PDLIM4 (PDZ and LIM domain 4)
- PELO (pelota mRNA surveillance and ribosome rescue factor)
- PRKCA (protein kinase C alpha)
- RPS6KA1 (ribosomal protein S6 kinase A1)
- S100A8 (S100 calcium binding protein A8)
- S100A9 (S100 calcium binding protein A9)
- SELPLG (selectin P ligand)
- SEMA4B (semaphorin 4B)
- SERINC3 (serine incorporator 3)
- SERPINF1 (serpin family F member 1)
- SLC26A11 (solute carrier family 26 member 11)
- SLC2A5 (solute carrier family 2 member 5)
- SLC40A1 (solute carrier family 40 member 1)
- SLCO4A1 (solute carrier organic anion transporter family member 4A1)
- SNPH (syntaphilin)
- SPARC (secreted protein acidic and cysteine rich)
- STAB1 (stabilin 1)
- TGM2 (transglutaminase 2)
- TMEM119 (transmembrane protein 119)
- TMEM44 (transmembrane protein 44)
- TSPAN18 (tetraspanin 18)
- TXNIP (thioredoxin interacting protein)
- UPK1B (uroplakin 1B)
- ZFP36L2 (ZFP36 like 2 zinc finger CCCH-type)

Gene set: PMC7595134-NIHMS1544918-supplement-1.xlsx-T2 12- Genes Published datasets-AD DOWN
Study: PMC7595134
